Organism: Homo sapiens
Source: miEAA, GO Annotations indirect mature

microRNAs (58):
hsa-let-7a-3p, hsa-let-7b-3p, hsa-let-7f-1-3p, hsa-miR-1-3p, hsa-miR-1225-5p, hsa-miR-1324, hsa-miR-1827, hsa-miR-1910-3p, hsa-miR-192-5p, hsa-miR-214-3p, hsa-miR-215-5p, hsa-miR-218-5p, hsa-miR-25-3p, hsa-miR-300, hsa-miR-3165, hsa-miR-3166, hsa-miR-335-5p, hsa-miR-361-3p, hsa-miR-3612, hsa-miR-3662, hsa-miR-3679-3p, hsa-miR-381-3p, hsa-miR-3973, hsa-miR-4286, hsa-miR-4301,
hsa-miR-4524b-3p, hsa-miR-4666a-3p, hsa-miR-4695-5p, hsa-miR-484, hsa-miR-5088-5p, hsa-miR-520g-3p, hsa-miR-520h, hsa-miR-548ac, hsa-miR-548ae-3p, hsa-miR-548ah-3p, hsa-miR-548aj-3p, hsa-miR-548am-3p, hsa-miR-548aq-3p, hsa-miR-548bb-3p, hsa-miR-548d-3p, hsa-miR-548h-3p, hsa-miR-548j-3p, hsa-miR-548x-3p, hsa-miR-548z, hsa-miR-5681a, hsa-miR-650, hsa-miR-6511a-5p, hsa-miR-6828-5p, hsa-miR-6880-5p, hsa-miR-6894-5p,
hsa-miR-7154-3p, hsa-miR-765, hsa-miR-766-5p, hsa-miR-7844-5p, hsa-miR-7847-3p, hsa-miR-7849-3p, hsa-miR-8071, hsa-miR-98-3p

microRNA set: semaphorin-plexin signaling pathway involved in bone trabecula morphogenesis (GO:1900220)
